decreased protein export from nucleus during glucose starvation
Schizosaccharomyces pombe, PomBase single-locus phenotype annotations

A cellular process phenotype observed in the vegetative growth phase of the life cycle in which the occurrence of protein export from nucleus is decreased when the cell is subject to glucose starvation. Export of all proteins or a specific protein may be affected.

Identifier: FYPO:0005746
Synonyms: decreased protein export from nucleus during cellular response to glucose starvation; decreased protein export from nucleus during glucose depletion; decreased protein export from nucleus during glucose deprivation; reduced protein export from nucleus during glucose starvation
Parent terms: is a abnormal protein export from nucleus

Genes whose perturbation gives this phenotype (4):
- tor2 (TORC1 serine/threonine protein kinase Tor2): tor2-L2048S (amino_acid_mutation, Not assayed or wild type, microscopy) PMID:26443240
- cbs2 (protein kinase activator): cbs2delta (deletion, microscopy) PMID:22140232
- scr1 (DNA-binding transcription repressor, glucose sensing, Scr1): scr1-S235A,S332A,S333A,S408A,S410A (amino_acid_mutation, Not assayed or wild type, microscopy) PMID:22140232
- ssp2 (AMP-activated serine/threonine-protein kinase catalytic subunit Ssp2): ssp2delta (deletion, microscopy) PMID:22140232
